Organism: Xenopus tropicalis
Source: Gene Ontology annotations
Aspect: biological process
Evidence codes: IBA biological aspect of ancestor

Genes annotated directly (2):
- LOC100488668: involved in, IBA
- mtarc1 (mitochondrial amidoxime reducing component 1): involved in, IBA

GO term: nitrate metabolic process
The chemical reactions and pathways involving nitrates, inorganic or organic salts and esters of nitric acid.
Identifier: GO:0042126
Synonyms: nitrate metabolism
Parent terms: is a oxoacid metabolic process; is a reactive nitrogen species metabolic process
